chemical compound excretion: increased (homoserine)
Saccharomyces cerevisiae S288C, Saccharomyces Genome Database phenotype annotations

Parent terms: is a chemical compound excretion: increased

Genes whose perturbation gives this phenotype (1):
- AQR1 (Aqr1p): overexpression, classical genetics PMID:15590823
